Organism: Bos taurus
Source: Gene Ontology annotations
Aspect: biological process
Evidence codes: IBA biological aspect of ancestor; IEA electronic annotation

Genes annotated directly (1):
- UBE2C (ubiquitin conjugating enzyme E2 C): involved in, IBA

Genes annotated directly: involved in, IEA (6):
NEK6 HECW2 CENPE RIOK2 ANAPC4 PLK1

Further genes annotated to more specific terms (38):
TPR HASPIN LCMT1 BUB1B GEN1 SKA1 ZW10 CUL3 NSMCE2 ZWILCH ANAPC15 TRIP13 RAD21 XRCC3 ANAPC5 A0A3Q1M862 PRP4K BUB3 TTK A0ACM8Q8X2 KNTC1 FBXO5 NDC80 SPDL1 CDC23
ANAPC11 BUB1 SKA3 RB1 TEX14 ANAPC7 DYNC1LI1 LOC780876 ZWINT BIRC5 MAD1L1 CDC20 LOC101904477

GO term: regulation of mitotic metaphase/anaphase transition
Any process that modulates the frequency, rate or extent of the cell cycle process in which a cell progresses from metaphase to anaphase during mitosis, triggered by the activation of the anaphase promoting complex by Cdc20/Sleepy homolog which results in the degradation of Securin.
Identifier: GO:0030071
Parent terms: is a regulation of mitotic cell cycle phase transition; is a regulation of metaphase/anaphase transition of cell cycle
Regulates: regulates metaphase/anaphase transition of mitotic cell cycle
Child terms with annotated genes: negative regulation of mitotic metaphase/anaphase transition (21); positive regulation of mitotic metaphase/anaphase transition (12); regulation of mitotic cell cycle spindle assembly checkpoint (11)
